GOBP_NEGATIVE_REGULATION_OF_NUCLEOTIDE_METABOLIC_PROCESS
Mus musculus, MSigDB 2026.2.Mm, GO biological process

negative regulation of nucleotide metabolic process

Exact source: GO:0045980

Members (34):
Actn3, Aldob, Atp5if1, Cbfa2t3, Ddit4, Entpd1, Fbp1, Fis1, Flcn, Git1, Hdac4, Hpca, Ier3, Mir1a-1, Mir1a-2, Mtch2, Myog, Ncor1, Nupr1, Parp1, Pfkfb1, Pid1, Ppara, Ppargc1a, Ppp2ca,
Prkaca, Rd3, Sirt6, Slc4a1, Stat3, Tigar, Trim63, Trp53, Tspo
